# agammaglobulinemia 10, autosomal dominant

Organism: Homo sapiens
Source: GenCC gene-disease validity submissions

Genes (1):
- SPI1 (Spi-1 proto-oncogene): definitive (autosomal dominant, ClinGen) PMID:2180582 PMID:8079170; strong (autosomal dominant, Labcorp Genetics (formerly Invitae)) PMID:19966852 PMID:33951726; strong (autosomal dominant, PanelApp Australia) PMID:33951726

Identifier: MONDO:0030529
